Gene set: Endothelial Cell Undefined Mouse
Species: Mus musculus
Database: Enrichr library CellMarker 2024
Set type: marker genes of a cell type
Resource: http://bio-bigdata.hrbmu.edu.cn/CellMarker/

Genes (15):
- Cdh5 (cadherin 5)
- Cntn1 (contactin 1)
- Eng (endoglin)
- Fabp4 (fatty acid binding protein 4, adipocyte)
- Flt1 (FMS-like tyrosine kinase 1)
- Icam1 (intercellular adhesion molecule 1)
- Itgb3 (integrin beta 3)
- Lyve1 (lymphatic vessel endothelial hyaluronan receptor 1)
- Mcam (melanoma cell adhesion molecule)
- Nkx2-3 (NK2 homeobox 3)
- Pecam1 (platelet/endothelial cell adhesion molecule 1)
- Prox1 (prospero homeobox 1)
- Sele (selectin, endothelial cell)
- Sox17 (SRY (sex determining region Y)-box 17)
- Vcam1 (vascular cell adhesion molecule 1)
